detection of carbon dioxide
Gallus gallus, Gene Ontology annotations

The series of events in which a carbon dioxide stimulus is received by a cell and converted into a molecular signal.

Identifier: GO:0003031
Parent terms: is a detection of chemical stimulus
Aspect: biological process
Evidence codes: IEA electronic annotation

Genes annotated directly (1):
- GUCY2D (guanylate cyclase 2D, retinal): involved in, IEA
